Phenotype: Laryngeal edema
Species: Homo sapiens
Database: Human Phenotype Ontology gene annotations
Description: An abnormal accumulation of fluid and swelling in the tissues of the larynx.
Identifier: HP:0012027
Synonyms: Laryngeal oedema
Parent terms: is a Edema; is a Abnormal larynx morphology

Genes with this phenotype in their diseases (5):
- EPHB4 (EPH receptor B4): Meige disease (ORPHA:90186, occasional)
- HS3ST6 (heparan sulfate-glucosamine 3-sulfotransferase 6): angioedema, hereditary, 8 (OMIM:619367)
- PLG (plasminogen): angioedema, hereditary, 4 (OMIM:619360)
- SERPING1 (serpin family G member 1): Hereditary angioedema type 1 (ORPHA:100050, very frequent); hereditary angioedema with C1Inh deficiency (OMIM:106100, 1/2)
- XPNPEP2 (X-prolyl aminopeptidase 2): Renin-angiotensin-aldosterone system-blocker-induced angioedema (ORPHA:100057, occasional)
